# PMC5762897-41598 2017 18610 MOESM5 ESM.xlsx-SUM159 Migratory Versus CSC-Down-Regulated Overlap ALDH And 44 24

Organism: Homo sapiens
Source: Enrichr library Rummagene signatures
Set type: gene sets mined from supplementary tables of open-access papers
Resource: https://rummagene.com/

Labelled down (269):
ABCA9, ADPRHL1, AHRR, AIFM2, AJAP1, ALPK2, ANGPTL7, ANKRD16, AP1G2, AP1M2, ARHGEF11, ARL2BP, ATG12, AVIL, BCAP29, BCL2L11, BEX1, BEX2, BMP2, BNC2, CABP7, CARD6, CARS2, CASP4, CASP5,
CCNG2, CCNL1, CCSAP, CDC50B, CDKN1C, CDPF1, CEACAM1, CEACAM5, CEACAM6, CEACAM7, CEP250, CFAP91, CHCHD5, CHMP4B, CHMP4BP1, CHPF2, CLCC1, CLMN, CLN8, CLPB, COL4A4, COPA, COPZ2, COQ10B, CRCP,
CREBL2, CTNND1, CTTN, CUZD1, CYB5B, CYLD, CYP2R1, DAPK1, DCAF8, DCTN5, DDR2, DLG3, DNAL1, DOLK, DPP9, DUSP6, ECHDC2, ELOVL4, ERC1, ESYT1, ETV2, FAHD1, FAM131A, FAM174B, FAS,
FIGN, FOXA1, FOXRED2, FUNDC1, GALNT15, GART, GCSAM, GHDC, GLDC, GNG4, GOSR2, GPR173, GRK3, HEXA, HFE, HIF1AN, HSPA1L, IFT172, IGHMBP2, IL13RA2, INAVA, INSR, ITPK1, JDP2, KBTBD7,
KIF3C, KIR2DL1, KIR2DL2, KIR2DL3, KIR2DL4, KIR2DL5A, KIR2DL5B, KIR2DP1, KIR2DS1, KIR2DS2, KIR2DS3, KIR2DS4, KIR2DS5, KIR3DL1, KIR3DL2, KIR3DL3, KIR3DP1, KIR3DS1, KLF5, KLHL41, L1CAM, LHPP, LIMK1, LRRC17, MAGI1,
MAP2K5, MBP, MED17, MEF2A, MINK1, MORN4, MRC2, MRPS5, MTREX, MYH14, MYO10, NAB1, NAGA, NCOA7, NEURL4, NHS, NLGN2, NOTCH1, NRP2, NSUN6, NUCB1, NUP214, NUP62CL, NXPE3, OGDH,
ONECUT2, OSBPL11, OTUB1, PAG1, PASK, PCBD2, PCDH1, PCSK6, PDE12, PDE2A, PDXDC1, PDXDC2P, PEMT, PEX16, PFDN6, PGAP3, PHAF1, PIH1D2, PKP4, PLAA, PLAUR, POLR3K, PRKCZ, PSG1, PSG3,
PSG4, PSG6, PSG7, PSG8, PSG9, PTBP2, PTPRF, PUM2, RAB7A, RBM26, RCCD1, RCHY1, RHBDD3, RIOX2, RLF, RNF216, RREB1, RUBCN, SATB1, SCAMP1, SEMA3E, SEMA6B, SENP5, SERTAD1, SFMBT1,
SFSWAP, SGCG, SH3GLB2, SH3RF3, SIK2, SLC17A9, SLC25A51, SLC25A52, SLC31A1, SLC39A8, SLC60A2, SLC66A1, SLC7A7, SLC7A8, SLMAP, SMC2, SMG9, SNIP1, SNRNP70, SOS1, SPECC1, SPTBN1, ST3GAL2, STOX2, SYDE1,
TECPR1, TEDC1, TFAM, TFB2M, THBD, TLR4, TMEFF2, TMEM100, TMEM18, TMEM234, TMF1, TMLHE, TMTC4, TP53I11, TRAPPC9, TRIM50, TRIO, TSHZ1, TSPAN3, TSPAN4, TSR3, TTL, TXNDC11, UBR4, USP2,
USP28, USP48, VAMP8, VAV2, VPS11, VWA1, XPNPEP3, XRN1, ZBTB39, ZBTB43, ZFYVE28, ZNF436, ZNF503, ZNF566, ZNF670, ZNF800, ZNF880, ZRANB3, ZSCAN30

Study: PMC5762897
